Organism: Homo sapiens
Source: miEAA, Cellular miRNAome Highly expressed mature

microRNAs (9):
hsa-miR-148a-3p, hsa-miR-21-5p, hsa-miR-302a-3p, hsa-miR-302a-5p, hsa-miR-302b-3p, hsa-miR-302c-3p, hsa-miR-302d-3p, hsa-miR-372-3p, hsa-miR-92a-3p

microRNA set: Highly expressed in Embryonic stem cell H1
